Gene list: NB6
Species: Homo sapiens
Database: Harmonizome dataset DepMap CRISPR Gene Dependency
Link: https://depmap.org/portal/cell_line/ACH-002284
Set type: cell line
Association: gene-cell line associations by sensitivity of cell line to gene knockdown
Measurement: relative cell proliferation

Genes (1375):
PXDN MLKL ZFP82 DZIP1 TMEM231 ZNF566 TTC7B COX7A1 RFX3 ZBTB32 CDHR5 ZNF507 OSGIN1 SERPINA3 GALNT3 BDH1 ADCY2 SIX3 COLEC11 NUDT19 ANGPTL2 NRROS NLGN1 ATP11B HPF1
CLIP4 ZNF596 EMILIN1 MAGOHB PGM1 SLC30A3 PCED1A ADAM19 CLDN1 ADGRB1 JPH3 EPHA8 TESC CYP17A1 MEST TYROBP ALKBH6 PKP1 CPVL LARP4B PLEKHF1 TPO THAP8 INSL5 ACAD8
PDCD4 ZNF791 FERD3L PGGHG IL17C FBXO27 DEAF1 TECTA GPR78 TNIK CATSPERB MTRR FBP2 XPNPEP2 CAMSAP3 SERPINB2 C10orf71 SCGB3A2 BLVRA RNF166 ACAP2 ZNF467 ATP1A2 DRICH1 CDH13
BAG3 AKR1D1 XKR6 HSD17B2 ECH1 PATZ1 ADGRF3 MTNR1A POMC ZNRF4 ABCA2 COQ8B GAPDHS C11orf24 MB C5orf63 TGIF2 SAFB2 UCP1 MKRN2 FAM149A DCT RAB19 LGI3 PPM1H
LRP2BP AP1S3 UBE3C SLCO6A1 LRFN1 WTIP CLSTN3 FLNA ABCC9 ZNF571 AP4M1 DOCK11 RINL SERTAD1 SYCN ARRDC5 MMP14 RALA ATP13A4 ADCK1 MAP3K10 CELA2A DRC8 ITPKC NT5C1B
PDIA4 ALLC DPF1 CLEC4M PRL MAG SACK1G TMEM18 HERC1 PIEZO1 APP NOXRED1 DPYSL5 ATAD3A CDH23 TGM6 FBXO17 UPK1A HDAC9 CLIP3 RUBCN CBFA2T3 NAV3 SLC51A ZC2HC1C
SBSN KCNIP2 MON1B ISL1 RRP1B ZFHX3 CCDC25 ZFAND2A CNGA4 NEU4 HSPG2 LGALS13 SPATA16 TGFB3 DMAC2L ACSL1 ACKR3 BCL7A PIP5K1C ACOT7 PML SFN SEC14L5 NPHS1 LGALS16
ZFP42 EML5 IGSF9B ARSL PTGR2 RABEPK TRIM68 TAPBPL ALKBH3 MSLN FAM131A DENND10 PLD3 ITGB2 ZNF544 RCSD1 INSYN2B SLC7A10 LRRK2 HRH2 ACTBL2 HVCN1 MYT1L HIC2 CLDN2
PCARE ASB11 STK26 MFSD6 PLCG2 MFGE8 AREG IMPA1 CHDH PAIP1 KRTCAP3 PTRHD1 SNTG2 ZNF875 CYSTM1 CCNP TENM1 OPN4 FBRSL1 AP4E1 PHLPP2 VPS9D1 ZNF382 EPHA4 CHST6
ITGAD HIPK4 NECTIN1 PPP2R5E FCGR3A IGSF5 DRD5 ZDHHC19 PCDHB14 WDR88 KCTD9 ADGRD1 GALNT18 IDI1 N4BP3 SH3BP4 HOGA1 IFNA16 PER2 ACP7 IGFN1 SPATS1 RHBDF2 DNAJC18 SYTL1
MFAP3L PRX TM4SF19 FAM187B FOXN1 GRB7 RNF213 HMGCLL1 GMFG GYS2 AOAH CC2D1A MATK CIB3 LEP SULT1B1 PPP1R14A ATXN1L KLHL24 IL21R TIGD4 GABRB1 F11 FCN3 APRT
KCTD15 TMEM102 MYCN BMAL1 RHOB ATXN3 TRAF5 CAPNS1 SOX30 CLU NEIL3 MSI2 EMC8 FBXO31 SUSD3 COL4A3 TIAM1 ZNF461 LIPF TMEM138 CHST3 AMPH MMP23B ANKRD62 MTMR14
LGMN SLC35A1 MAP2K7 PMM1 MMD2 CPT1A OXT CLCN2 CDHR2 LDB3 LSM1 TMEM239 TM4SF18 NXNL1 SORCS2 MARVELD3 TPSG1 CSNK1G3 STXBP1 LDHD HPD DGKG SLC7A9 C19orf47 ENPP6
ANKS1A LRRC42 IQCF3 HSD17B7 STOM STX12 GPR50 HSPB6 SLC1A1 TMEM209 MPEG1 RECK GFRA2 CMPK2 LDLRAD1 IL40 HCST GLRA1 SMIM9 TNR CCER1 LIMCH1 TBC1D16 BCOR NFKBID
CPNE5 SLC4A8 TTLL2 SCN11A LRRC30 NRXN3 TMEM63B METTL26 CARHSP1 FAM111B RGS6 PTPRK CHST4 MDGA1 DNAH10 GATA3 ATE1 SCN8A RARB GLP1R ARRB1 PBX4 CALR BDKRB2 CEBPA
EVC2 EPHB3 TP53I3 FAM53B TPST2 HTR2A GDF7 MYOM2 TGFB2 LRTM2 C1QC DIP2A SLC35F3 RALGDS RAB40C GSE1 C1orf159 GABRA5 ARHGEF37 ADAD2 FBP1 HS3ST6 ICAM5 ZFAND2B ANKRD2
CSTF2 GGN LRRC15 PEPD KIF12 PIP4K2C KRTAP23-1 CEP89 UNC93A ZNF30 HELB KIFC3 CCDC40 ATP2C2 KIRREL2 ZNF646 GPR26 MB21D2 GPX7 SFTPD TNK2 KLHL12 GPD2 FXYD1 KCNK13
RIMBP2 PCDHGA2 AP2A2 CDYL2 CIBAR2 PALMD APOO MAN2B1 BAIAP3 ZNF850 PCK2 DCAF12 TMEM213 LRRC7 ANKRD13B PCGF1 BPIFB3 PDE1A ASIC5 KIF2B MPP3 LRP8 ZNF10 ABCC10 VTCN1
HK3 ASAP2 SPATC1L CREB1 ENHO SNAI3 SHH S1PR2 RANBP9 LRG1 TMEM147 KIAA1614 PTGR1 GCK ADAMTS13 CLMN IFI30 SND1 KIF3C PCSK5 DPEP1 CPZ GGT5 ABCA4 HTR2B
PTCHD4 LARP4 TEKT3 DNAJB8 CCL21 SLC6A4 CELSR1 ARHGAP33 LRRC71 MFAP2 CILP2 PROX2 GRAMD2B GNB3 FKBP3 ANO3 FRMD1 SAMD10 CLRN3 ZYG11A AANAT FAM216A MOB1B IL36R GAL3ST2
DST ABCB9 MAGED1 AKAP5 SRPK2 HEXIM2 RIN3 ZNF420 FGB SH3YL1 HPR SDCCAG8 SEMA6B LIMK1 C9orf153 CXorf65 TRIM62 BCAN GALR2 RAB28 SNCB SYT16 GALM DLL4 ECPAS
ST14 TMEM187 BTN2A1 KRT83 BTBD7 CDK10 ZNF469 IRAK2 MYH7 MID1 PHRF1 H4C8 HLA-DQB1 ZNF264 MPST FSD1 GABRD EMP1 SPEF1 BLVRB WBP2 HRH1 SDK2 KDM4A SUN5
NBEAL1 ALPL DNAH6 CAMK2N2 TNFRSF14 THRB SPTBN4 PCDHGA1 ZNF653 NFASC CHRNA10 LIN28B FAM151A TDG C16orf95 ASB12 APOOL SHOC1 DLGAP2 LARP1 PGAP6 PAEP SYNPR GPR25 PLAC9
OAS2 USP11 ERCC6 HS1BP3 ATP4B NDRG3 CEP350 EFHC1 INAVA MYL2 FAM124B NPY SLC51B CFAP61 GLYATL2 SPSB2 OAZ2 IFI27L1 DCAF6 ZCCHC24 FAM170B IGHMBP2 ELOVL2 RERE SLC47A1
PCP4 IQCN HUNK WDR20 MID1IP1 RPL39L EZH2 ANKRD33B ST6GALNAC2 MYO16 ARSD RAD23A CAMKK1 HRG RNF19A ENDOD1 CCSER1 MAPK8IP3 MYOCD SLC30A2 MAML3 KYNU ADA GATM EML3
AZI2 SHKBP1 AFAP1L1 IGFLR1 CUEDC1 ZFP14 ABCB1 ADARB2 PCDHB1 ABCG1 FAM25A RPH3AL RASAL1 ELOVL7 EDN1 IGFALS MYO5A RAB22A CILK1 NUP188 TOP1MT CHST12 PRR32 APOBEC1 MAD1L1
CYBA JMJD7 VWA5B2 ZBTB5 PSG3 WSCD2 PAG1 DIO2 ARHGAP8 GPR174 CCDC78 CC2D1B GPR152 IFNL1 BLM RIT1 IST1 CHAT UBE2D1 CHODL ZNF584 C4orf51 IGDCC3 SLC8A2 LRFN3
ABTB1 GNS KCNG4 DCUN1D1 MC1R TPPP2 CCDC179 IHH PIGQ SPTBN5 HAPLN3 IFIT5 PCNP DENND5A KCNJ5 MXRA8 ANGPT1 BRD1 TCP11 PTTG2 KRT36 STAB2 GIT1 SH2D4A TMEM216
ARHGEF38 ACKR4 A3GALT2 WDR86 AMZ2 MORN1 GJC1 TINAGL1 MCF2L CNTNAP2 NUDT1 MCUB SERHL2 IRF5 FAM78A ASPNAT SNPH TSLIG3C B3GNT7 DRC11 TSHZ1 APBA3 DAZAP1 DSPP PDGFA
CCNYL1 DSG1 RND1 CLDN11 ITPRIP CACNG5 ENTPD8 SERPINB1 PINX1 ROBO2 ENPP7 FAT1 LRP4 R3HCC1L ATMIN F13A1 FBXO6 FMN2 NALCN ZNF536 KCNIP3 FRMPD2 FNDC3A TRIM34 ANKRD65
PRR5 ZCCHC4 FEV SV2B ATP4A NPBWR2 NADK COL11A2 GREB1 ADAMTS2 STK16 ITGA8 COTL1 BASP1 NAA38 PRR30 BMI1 CAGE1 TRAK2 ZCCHC10 TMEM95 PRDX4 DEFB124 LHPP C8A
GPC2 PSCA TREM2 DISP3 CST4 XDH SNX11 TFAP2B LSAMP PPFIA2 AHNAK ACRBP DPH7 PLPP2 SLC38A8 ARHGAP39 MAPRE3 PSENEN KMT2B KMT2C DNAAF6 ABI2 PRR22 DCAF11 C1QTNF8
PTK7 KLRF1 GASK1B OCEL1 PLB1 RAB1A OGA TUT4 HSF5 EIF3K ITGB4 AGER HPCAL1 NOS1 OCLN PCM1 GSKIP PUM2 FRY RET GALNT8 TMEM229B SLCO1A2 SYTL4 PJA2
IFNK RCC2 ABRAXAS1 CNKSR3 LIN37 G6PC2 CTRC UBXN1 UNC13C NMRAL1 USP24 FABP6 DNMT3A C21orf58 KIAA0513 GPR180 NTN4 NCOA1 CALCA TRPC3 CEP104 MMP21 SLC48A1 CACNA1G GALT
MPG PLEKHA6 BPGM FAAP24 GSC C1QTNF1 TAT SCGB2B2 COQ10A RAB17 SERPINA4 MAP1S APLP1 UBE2D4 SLC5A1 MEIOC ANKRD27 TNFRSF13B C11orf42 LUC7L DCST1 CACNA1S LDB1 IFT56 GRIA3
OBSCN CBX1 GALNT15 DENND6A IRX4 MECR FBXO44 PNRC1 YLPM1 A1BG LGALS4 VSTM2B ZNF750 NCOR1 DUSP19 GOLM1 SPINDOC ALOX12B ID2 TMEM129 ITK WNT8B TNFRSF17 CMTM5 ZBTB33
CTLA4 SBNO2 GMPR DUSP8 PDIA6 MANBAL RTL1 ZNF532 XAGE3 TNFRSF8 CES1 TBX19 RALGAPA1 F2 CMAS FKBP5 PDLIM1 CNMD DRD2 TAF3 ZNF764 CPN1 TULP4 TYRO3 GAS6
WNT1 TMEM150C BRWD1 IFITM2 NDST1 CFAP161 MAFG KCNA5 C4orf46 THPO GABARAP LARP7 ZGLP1 CCDC126 DCP2 GJB3 SEC14L3 SLC37A1 ZNF813 DEF8 TMEM151B PTPRR ZNF775 ZBTB4 AGXT
PIM1 CIMIP4 SP140L ACR C22orf15 TM9SF1 SRSF4 CHRM3 PCMTD1 RBMS2 RGS19 CRELD2 LYSMD1 TACR2 TTPA MIB2 FTHL17 TYMP ADGRA1 RBM33 ZBTB8A LRRC61 MVP TMEM200B PTPRA
BAHD1 CAV1 SLC25A41 OSBPL7 PLEKHA5 ZNF212 GPR153 EXOC2 MUC20 EFEMP2 PRDM4 SMARCAD1 SMARCC1 B3GAT1 LDLRAP1 CACNA1F ARL6IP1 PITX1 ST3GAL1 HPN MEP1B MFSD2B CYTH4 FTMT UNC13A
PITPNM2 BCAS3 PRDM9 ACTRT1 DCAF15 AIRE CDH9 MUC6 ZNF606 POR CIB4 NTNG2 RUNX1T1 NPEPL1 TOP3B LMAN1 VIL1 FAM131C SMAP2 MEGF9 SEMA5B GJC2 MYPOP ARHGAP23 GAREM2
SHISAL2A CCDC190 HDAC5 TCHP MYO18A IFITM10 GDPD3 S100A5 ING5 H3-3B TEP1 CDK5 ZC3H14 CATSPERQ ZSCAN20 CHRM1 CD247 WDR37 ARF6 CIRSR CCDC27 WNT3 EED HPCAL4 PCSK1
ACSS3 RNF130 ELAPOR1 RTP2 SLC39A4 CBLL1 ALOX15B DHX58 GALNTL5 FBXO10 COBLL1 KBTBD13 RAB42 GYPC NMI SMS TPSAB1 NYAP2 GPR142 ESR2 LRRC10 IGF2BP2 LDHAL6B CCER2 PDZD4
ATP6V1C2 RUFY3 PKP4 PLIN4 MYO9B TLX3 PLD2 AARD GPR137 FAM114A1 TGM4 MPV17 RHBDF1 NEURL1B PRUNE2 USP45 BRINP2 ANK3 NOS3 PLBD2 GJB2 DTX1 CDIN1 PABPN1L COL5A1
ANGPTL4 RNF175 SERTM1 MAN1C1 AP3S1 PIGU ZNF383 NAT16 SERTAD3 NAA40 PDZK1 NOS1AP TWF1 FGFBP2 FAM234A PRPF40B ACOX2 NELL2 NIPAL4 ROS1 MTMR11 THBS3 HPGD TSPAN11 MUC4
SHPRH PCDHA1 PCDHA10 ZNF669 PANK4 KLHL22 IFIT2 INIP CHCHD3 PLA2G5 TRMT9B MSX2 ABHD17A ZNF341 KAT7 SDHAF1 ZNF582 SPINT2 SRCIN1 KCNA1 KIFBP ARHGAP4 SORBS2 PADI3 RPUSD2
ZFP36L2 TMEM217 TMEM235 ANGPTL1 C19orf67 MIXL1 ACOT6 SPHKAP PTMS NDRG1 HOXD10 NEB RMI2 POM121L12 NUFIP2 IQSEC1 CORO6 NFE2L3 SIGIRR GOLGA3 SPEG RAB9A BEND4 DGKQ DLK1
GRIA1 RTL8C AQP10 LIN9 ZSCAN30 NRBF2 OLA1 CLUH SLC25A29 CTNNBIP1 ZSWIM4 P3H4 SCRT1 LIAT1 CDHR1 C1orf141 PTCHD1 CBY3 DPP9 FUT8 THEM5 CA5A ATF6 ZNF70 SP5
TPBG SH3KBP1 KIF19 ABHD6 FANCA KCNH8 EDC3 SH3PXD2B TMC6 CBFA2T2 MAP4K3 CRYBA1 CEP170 PXMP2 SOCS6 MAGEB5 KCNH2 LRBA PPCS SETD2 TP53BP1 HNRNPA2B1 SLC1A7 HDGF INPP5B
CLDN15 DAPK3 PHETA1 PCDHB12 TSPAN9 SLC7A13 DOK7 ZNF454 BRD3 QTGAL TMUB1 DMRTB1 ENDOV FAM194C SLC7A14 MYH3 CD28 OTUD7B FDFT1 ABRACL PROCR FGF13 FAM110A ZNF79 AKAIN1
IGSF10 FHDC1 PLIN3 MKRN1 PKP3 ITGAX ACTL8 DEGS2 CCL27 AVPR1A SCT PCDHB5 RBM12 BRI3BP USP13 UHMK1 HSPBP1 ALG3 SPATA2 PRPSAP1 LACTB ASPSCR1 ZFPM1 SNRPA ZBTB34
ACP1 PATJ GPR84 SYNJ2 PRKAG2 RASSF1 NLRP11 EHD4 LRIT1 TMC8 TNS2 SLC35F6 ZNRF1 CYB5D2 ZNF793 SLC7A2 SLC2A5 STK36 LRIT3 AKT2 TFE3 TRIM67 TMEM203 ANKRD34B BNIP3
PC OLIG1 CTC1 PGM3 H4C7 ALKBH1 RASGRF1 SAP130 COL6A2 ARMCX3 CYB5R3 WDR62 TSLIG3B SH3RF2 EMID1 YY2 TTLL5 KNG1 TET1 MPPED1 TMEM132B HCAR3 SIRT2 UNC5C ME2
SLC6A20 DCLK3 FANCM CEBPG PTPRU PLA2G4E DIDO1 DLL3 PDGFRB ATP11A TMEM44 TMPRSS4 DMD SDR42E1 BAMBI COL7A1 FBLN5 CRY2 PLEKHF2 PEBP1 SLC11A1 CS SH3BP2 SELENOT FAM13C
C1GALT1 EPHA2 TMEM185B HDGFL2 ARHGEF10 HPS6 RUNDC3A ETV2 CDK5RAP3 VIPAS39 CYP8B1 MT1B CIMAP1C UBAP2L HR LLGL1 TNFRSF11B PLOD1 TREM1 AASDHPPT FFAR4 NUMBL WDR53 TRIM61 FBXO15
